Organism: Xenopus laevis
Source: Alliance of Genome Resources disease annotations
Evidence codes: IEA electronic annotation

Associated genes (2):
- cdc40.S (cell division cycle 40 S homeolog): implicated via orthology, IEA based on CDC40 (Hsa)
- cdc40.L (cell division cycle 40 L homeolog): implicated via orthology, IEA based on CDC40 (Hsa)

Disease: pontocerebellar hypoplasia type 15
A pontocerebellar hypoplasia that has material basis in homozygous or compound heterozygous mutation in the CDC40 gene on chromosome 6q21.
Identifier: DOID:0112326
Synonyms: PCH15
Parent terms: is a autosomal recessive disease; is a pontocerebellar hypoplasia
